Organism: Homo sapiens
Source: ChEA3 tissue library, fibroblast
Content: genes co-expressed with the factor in samples of this tissue

Co-expressed genes (300):
EMILIN1, NFATC4, TNRC18, PPP1R9B, IER5L, UBXN6, OSBPL5, ADGRA2, SBNO2, NUMBL, ABHD17A, MRC2, RARA, SH3GL1, ZNF316, DCHS1, ZNF358, ZNF865, COL3A1, TLE5, CNOT12, CLIP2, RXRA, PDGFRB, LZTS2,
LRP3, BAHCC1, VASN, SSBP4, EVA1B, ARHGEF40, METRNL, EPN1, TRIOBP, AP2A2, LTBP3, TRIM8, CUEDC1, BCAR1, COL16A1, H6PD, COL6A2, ABL1, MXRA8, MIB2, ZBTB7A, CTDSP1, CIC, AEBP1, FAM20C,
MGAT1, MAP7D1, GJD3, SLC38A10, SLC66A2, PLXND1, TMEM240, SIN3B, DAPK3, KIAA1614, PIP5K1C, KANK2, ERF, RAB11FIP3, MLLT6, CEBPB, HTRA3, HOMER3, WDR81, KIRREL1, EVI5L, COL6A1, TMEM250, TBC1D20, SCAF1,
MLLT1, SYDE1, RAI1, LOXL1, BCL9L, RP11-958N24.1, KREMEN1, C8orf82, DMWD, THRA, AP2A1, ZSWIM8, PTK7, APCDD1, ZCCHC24, GPSM1, PKD1, PHLDB1, USF2, FKBP8, MMP14, BTBD2, CHD3, TNS2, PKN1,
ZNF777, ZBTB4, ARAP1, TADA3, DAB2IP, BHLHE22, RAB3IL1, SYNDIG1, FOSL2, JDP2, GRINA, PPP1R12C, PLEKHM2, ZBTB47, HGSNAT, LRP1, TSC22D4, SREBF1, NFIX, TBKBP1, B3GNT9, NCOR2, ZBTB7B, FBLN2, CEBPD,
CENPB, GNA11, LAMP1, MMP2, PLXNA1, MAPKAPK2, NUCB1, CSNK1G2, GPR153, TMEM119, SDF4, ZC3H7B, SRC, TWIST2, SLC2A4RG, CACNA1C, MPRIP, SLC16A3, SLC8A2, PLXNB2, AP5Z1, FZR1, PIK3R2, CLEC11A, WIZ,
OAF, EVC, ELL, JUND, SCARF2, ARHGEF25, TNFRSF1A, C14orf132, TGFB1, VPS51, RIN3, PKD1P1, CUL7, MARK4, RNF187, CILP, NAGLU, MYO9B, GAS1, LIMK1, PCDHGC3, FBXW5, BDKRB2, JUN, PPP1R18,
TTYH3, FSCN1, DVL1, WDTC1, SOCS3, CDC42BPB, PNPLA2, ALOX15, STAT3, NIBAN2, HDAC5, MEGF8, SNX33, C1R, DNAJB2, PWWP2B, STK11, SBF1, C1RL, LEMD2, PLEC, TBC1D2B, FBRS, GLIS2, CHPF2,
ZFPM1, LRP10, EHBP1L1, SORBS3, RRBP1, TAOK2, RASA3, CTIF, SYMPK, MEF2D, PLCD3, ANXA11, CBARP, CDC42EP5, CEP170B, AGPAT3, NUMA1, MAP2K2, GRK2, FKBP10, HDAC7, SKI, SLC12A4, KHNYN, TMEM259,
PNMA8B, RABL6, SCYL1, TRAPPC12, RAB11FIP5, MTSS2, MGRN1, MAX, MEX3D, CD81, TRAF7, PHC2, BICRA, EML3, GTPBP6, SERPINH1, CTDSP2, COL5A2, ADAMTS2, SAMD4B, FAM43A, SH3PXD2B, RHOBTB2, EXOC7, ACAP3,
PARP10, CES1, NT5C1A, PDZRN3, TNFSF12, MAP4K4, PPP6R2, GNAI2, UBTF, ATP8B2, CYP26B1, THBS2, SLC22A3, IRX3, GNB2, LAMA4, ANXA6, MYO1C, SIX5, ST6GALNAC6, TAMALIN, KCTD11, PLEKHO1, TSKU, ATXN7L3,
MGAT4B, TLN1, ZBTB22, IRAK3, RP11-1212A22.1, MAN2B1, ADD1, ABCA2, LAMB2, COL5A1, MEIS3, CHST2, IRF2BP1, ZNF704, TBX3, CICP14, MTHFR, CNTNAP1, SLC49A3, PTMS, P3H3, REXO1, ST3GAL2, CLCN7, CSF1

Transcription factor: HIC1 (HIC ZBTB transcriptional repressor 1)
